Gene list: mybpc3
Species: Homo sapiens
Database: Harmonizome dataset GeneRIF Biological Term Annotations
Description: myosin binding protein C, cardiac. MYBPC3 encodes the cardiac isoform of myosin-binding protein C. Myosin-binding protein C is a myosin-associated protein found in the cross-bridge-bearing zone (C region) of A bands in striated muscle. MYBPC3, the cardiac isoform, is expressed exclussively in heart muscle. Regulatory phosphorylation of the cardiac isoform in vivo by cAMP-dependent protein kinase (PKA) upon adrenergic stimulation may be linked to modulation of cardiac contraction. Mutations in MYBPC3 are one cause of familial hypertrophic cardiomyopathy. [provided by RefSeq, Jul 2008] (NCBI Entrez Gene Database, 4607)
Set type: biological term
Association: gene-biological term associations from literature-supported statements describing functions of genes
Measurement: association by literature curation

Genes (9):
MYBPC2, MYBPC3, PRKAG2, MADD, MYH7, TNNT2, MYBPC1, TNNI3, TPM1
